Organism: Homo sapiens
Source: miEAA, NPInter precursor

microRNAs (1):
hsa-mir-150

microRNA set: RN7SL284P
